regulation of cellular response to transforming growth factor beta stimulus
Arabidopsis thaliana, Gene Ontology annotations

Any process that modulates the frequency, rate or extent of cellular response to transforming growth factor beta stimulus.

Identifier: GO:1903844
Synonyms: regulation of cellular response to TGF-beta stimulus; regulation of cellular response to TGFbeta stimulus
Parent terms: is a regulation of cellular response to growth factor stimulus
Regulates: regulates cellular response to transforming growth factor beta stimulus
Aspect: biological process
Evidence codes: IEA electronic annotation

Genes annotated directly (3):
- AT1G15470 (Transducin/WD40 repeat-like superfamily protein): involved in, IEA
- AT1G52730 (Transducin/WD40 repeat-like superfamily protein): involved in, IEA
- AT3G15610 (Transducin/WD40 repeat-like superfamily protein): involved in, IEA
